Organism: Rattus norvegicus
Source: Alliance of Genome Resources disease annotations
Evidence codes: IEA electronic annotation

Associated genes (4):
- Abo (ABO, alpha 1-3-N-acetylgalactosaminyltransferase and alpha 1-3-galactosyltransferase): implicated via orthology, IEA based on ABO (Hsa)
- Abo2 (histo-blood group ABO system transferase 2): implicated via orthology, IEA based on ABO (Hsa)
- Abo3 (histo-blood group ABO system transferase 3): implicated via orthology, IEA based on ABO (Hsa)
- Igf2 (insulin-like growth factor 2): marker via orthology, IEA based on IGF2 (Hsa)

Further genes annotated to more specific terms (8):
- Il4 (interleukin 4)
- RT1-B (RT1 class II, locus B)
- RT1-Bb (RT1 class II, locus Bb)
- RT1-Db1 (RT1 class II, locus Db1)
- RT1-Db2 (RT1 class II, locus Db2)
- Timd4 (T-cell immunoglobulin and mucin domain containing 4)
- Tlr2 (toll-like receptor 2)
- Tlr4 (toll-like receptor 4)

Disease: echinococcosis
A parasitic helminthiasis infectious disease that involves parasitic infection of humans and domestic animals caused by the larval stages of tapeworms of the genus Echinococcus in the liver, lungs, spleen, brain, heart and kidneys.
Identifier: DOID:1496
Synonyms: echinococcal disease; echinococcoses; Hydatid Cyst; Hydatid Cysts; hydatid disease; Hydatidoses
Parent terms: is a parasitic helminthiasis infectious disease; is a Cestode Infections
Child terms with annotated genes: alveolar echinococcosis (6); cystic echinococcosis (7); Hepatic Echinococcosis (6)
